chromatin silencing complex
Xenopus tropicalis, Gene Ontology annotations

Any protein complex that mediates changes in chromatin structure that result in transcriptional silencing.

Identifier: GO:0005677
Parent terms: is a nuclear protein-containing complex
Child terms with annotated genes: eNoSc complex (1)
Aspect: cellular component
Evidence codes: IBA biological aspect of ancestor

Genes annotated directly (1):
- bahd1 (bromo adjacent homology domain containing 1): part of, IBA

Further genes annotated to more specific terms (1):
rrp8
